# Pfeiffer syndrome

Organism: Mus musculus
Source: Rat Genome Database disease ontology annotations
Evidence codes: IAGP association of genotype and phenotype; ISO sequence orthology

An acrocephalosyndactylia that has material basis in mutations in the FGFR1 and FGFR2 gene which results in premature fusion located in skull.

Genes annotated directly (2):
- Fgfr1 (fibroblast growth factor receptor 1): IAGP from MouseDO; ISO from CTD; ISO from OMIM; 1 more
- Fgfr2 (fibroblast growth factor receptor 2): IAGP from MouseDO; ISO from CTD; ISO from OMIM; 4 more

Identifier: DOID:14705
Synonyms: acrocephalosyndactylia type V; acrocephalosyndactyly, type 5; acrocephalosyndactyly, type V; ACS5; ACS V; Noack syndrome
Parent terms: is a autosomal dominant disease; is a acrocephalosyndactylia
